# interleukin-6 receptor complex

Organism: Bos taurus
Source: Gene Ontology annotations
Aspect: cellular component
Evidence codes: IEA electronic annotation

A hexameric protein complex consisting of two molecules each of interleukin-6, interleukin-6 receptor alpha chain, and gp-130.

Genes annotated directly (3):
- IL6R (interleukin 6 receptor): part of, IEA
- IL6ST (interleukin 6 cytokine family signal transducer): part of, IEA
- IL6 (interleukin 6): part of, IEA

Identifier: GO:0005896
Synonyms: IL-6 receptor complex
Parent terms: is a plasma membrane signaling receptor complex
